Cephalopachus bancanus: curated Gene Ontology annotations
Source: UniProt-GOA
Evidence codes: ISS sequence or structural similarity

mitochondrial inner membrane (cellular component, GO:0005743)
- MT-CO2 (Cytochrome c oxidase subunit 2): located in, ISS
- MT-CYB (Cytochrome b): located in, ISS
- MT-ND4L (NADH-ubiquinone oxidoreductase chain 4L): located in, ISS

respiratory chain complex I (cellular component, GO:0045271)
- MT-ND4L: part of, ISS

respiratory chain complex IV (cellular component, GO:0045277)
- MT-CO2: part of, ISS

NADH dehydrogenase (ubiquinone) activity (molecular function, GO:0008137)
- MT-ND4L: enables, ISS

cytochrome-c oxidase activity (molecular function, GO:0004129)
- MT-CO2: enables, ISS; contributes to, ISS
